Organism: Mus musculus
Source: MSigDB 2026.2.Mm, Mammalian Phenotype Ontology

Members (11):
- Acss1 (acyl-CoA synthetase short-chain family member 1)
- Bckdk (branched chain ketoacid dehydrogenase kinase)
- Edn1 (endothelin 1)
- Edn2 (endothelin 2)
- Ednrb (endothelin receptor type B)
- Gpr4 (G protein-coupled receptor 4)
- Hif1an (hypoxia-inducible factor 1, alpha subunit inhibitor)
- Ryr1 (ryanodine receptor 1, skeletal muscle)
- Slc4a4 (solute carrier family 4 (anion exchanger), member 4)
- Sod2 (superoxide dismutase 2, mitochondrial)
- Wnk4 (WNK lysine deficient protein kinase 4)

Gene list: MP_ABNORMAL_CARBON_DIOXIDE_LEVEL
anomalous concentration of CO2 in the blood, alveoli or other tissues resulting in the increased pressure of this component of body gases
Exact source: MP:0003860
